RBM14-RBM4 (Homo sapiens): relations recorded in curated interaction databases

RBM14-RBM4 interacts with ELAVL1 (BioGRID) [PMID 19322201]; HNRNPH1 (BioGRID) [PMID 26760575]; MIR1-1 (BioGRID) [PMID 28431233]; MIR1-2 (BioGRID) [PMID 28431233]; MIR106A (BioGRID) [PMID 28431233]; MIR106B (BioGRID) [PMID 28431233]; MIR107 (BioGRID) [PMID 28431233]; MIR10B (BioGRID) [PMID 28431233]; MIR122 (BioGRID) [PMID 28431233]; MIR128-1 (BioGRID) [PMID 28431233]; MIR128-2 (BioGRID) [PMID 28431233]; MIR138-1 (BioGRID) [PMID 28431233]; MIR138-2 (BioGRID) [PMID 28431233]; MIR140 (BioGRID) [PMID 28431233]; MIR141 (BioGRID) [PMID 28431233]; MIR143 (BioGRID) [PMID 28431233]; MIR145 (BioGRID) [PMID 28431233]; MIR155 (BioGRID) [PMID 28431233]; MIR15A (BioGRID) [PMID 28431233]; MIR15B (BioGRID) [PMID 28431233]; MIR16-1 (BioGRID) [PMID 28431233]; MIR16-2 (BioGRID) [PMID 28431233]; MIR17 (BioGRID) [PMID 28431233]; MIR18A (BioGRID) [PMID 28431233]; MIR18B (BioGRID) [PMID 28431233].
RBM14-RBM4 interacts with MIR199A1 (BioGRID) [PMID 28431233]; MIR199A2 (BioGRID) [PMID 28431233]; MIR19A (BioGRID) [PMID 28431233]; MIR19B1 (BioGRID) [PMID 28431233]; MIR19B2 (BioGRID) [PMID 28431233]; MIR200A (BioGRID) [PMID 28431233]; MIR200B (BioGRID) [PMID 28431233]; MIR200C (BioGRID) [PMID 28431233]; MIR205 (BioGRID) [PMID 28431233]; MIR206 (BioGRID) [PMID 28431233]; MIR20A (BioGRID) [PMID 28431233]; MIR20B (BioGRID) [PMID 28431233]; MIR21 (BioGRID) [PMID 28431233]; MIR214 (BioGRID) [PMID 28431233]; MIR221 (BioGRID) [PMID 28431233]; MIR222 (BioGRID) [PMID 28431233]; MIR25 (BioGRID) [PMID 28431233]; MIR29A (BioGRID) [PMID 28431233]; MIR29B1 (BioGRID) [PMID 28431233]; MIR29B2 (BioGRID) [PMID 28431233]; MIR29C (BioGRID) [PMID 28431233]; MIR31 (BioGRID) [PMID 28431233]; MIR34A (BioGRID) [PMID 28431233]; MIR34B (BioGRID) [PMID 28431233]; MIR34C (BioGRID) [PMID 28431233].
RBM14-RBM4 interacts with MIR363 (BioGRID) [PMID 28431233]; MIR429 (BioGRID) [PMID 28431233]; MIR451A (BioGRID) [PMID 28431233]; MIR7-2 (BioGRID) [PMID 28431233]; MIR7-3 (BioGRID) [PMID 28431233]; MIR9-1 (BioGRID) [PMID 28431233]; MIR9-2 (BioGRID) [PMID 28431233]; MIR9-3 (BioGRID) [PMID 28431233]; MIR92A1 (BioGRID) [PMID 28431233]; MIR92A2 (BioGRID) [PMID 28431233]; MIR93 (BioGRID) [PMID 28431233]; MIR98 (BioGRID) [PMID 28431233]; MIRLET7A1 (BioGRID) [PMID 28431233]; MIRLET7A2 (BioGRID) [PMID 28431233]; MIRLET7A3 (BioGRID) [PMID 28431233]; MIRLET7B (BioGRID) [PMID 28431233]; MIRLET7C (BioGRID) [PMID 28431233]; MIRLET7D (BioGRID) [PMID 28431233]; MIRLET7E (BioGRID) [PMID 28431233]; MIRLET7F1 (BioGRID) [PMID 28431233]; MIRLET7F2 (BioGRID) [PMID 28431233]; MIRLET7G (BioGRID) [PMID 28431233]; MIRLET7I (BioGRID) [PMID 28431233]; MOV10 (BioGRID) [PMID 22658674]; RIGI (BioGRID) [PMID 32513696].
RBM14-RBM4 interacts with SCARNA22 (BioGRID) [PMID 22751105]; TRIM50 (BioGRID) [PMID 28431233].